Organism: Homo sapiens
Source: Enrichr library Azimuth Cell Types 2021
Set type: marker genes of a cell type
Resource: https://azimuth.hubmapconsortium.org/

Genes (10):
ADAMTS3, CLSTN2, CNTN5, DCHS2, EDIL3, LY86-AS1, SNTG2, TENM4, THEMIS, THSD7B

Set: THEMIS+ SNTG2+ Layer 6 Glutamatergic Neuron CL0000679
